Organism: Homo sapiens
Source: miEAA, miRTarBase mature

microRNAs (1):
- hsa-miR-18a-3p

microRNA set: MAST2
